CHRNB2 (Homo sapiens): relations recorded in MSigDB transcription factor motif sets

CHRNB2 has its expression controlled by MAZ; REST; SMAD1; ZIC2.